integral component of presynaptic membrane
Homo sapiens, SynGO

GO term: GO:0099056

Annotated genes (117):
- GABRR1 (gamma-aminobutyric acid type A receptor subunit rho1): PMID 23583111 (intacttissue, confocal, antibody); PMID 9624589 (intacttissue, em, antibody)
- GRIA2 (glutamate ionotropic receptor AMPA type subunit 2): PMID 16903873 (intacttissue, wb, generic, antibody); PMID 15610164 (intacttissue, em, antibody)
- ERBB4 (erb-b2 receptor tyrosine kinase 4): PMID 20393464 (intacttissue, em, confocal, antibody); PMID 24803543 (intacttissue, confocal, antibody)
- GPER1 (G protein-coupled estrogen receptor 1): PMID 26941383 (intacttissue, em, antibody)
- EFNB3 (ephrin B3): PMID 16571754 (intacttissue, confocal, antibody)
- ADGRL1 (adhesion G protein-coupled receptor L1): PMID 21724987 (intacttissue, nonneuron, em, confocal, wb, generic, overexpression, antibody)
- GRIK4 (glutamate ionotropic receptor kainate type subunit 4): PMID 16360275 (intacttissue, em, antibody); PMID 12954862 (intacttissue, em, antibody)
- ATP2B3 (ATPase plasma membrane Ca2+ transporting 3): PMID 17183553 (intacttissue, em, antibody)
- EFNB1 (ephrin B1): PMID 19915143 (cultneuron, confocal, antibody)
- CHRNA7 (cholinergic receptor nicotinic alpha 7 subunit): PMID 11588172 (intacttissue, em, antibody); PMID 24607281 (intacttissue, wb, generic, antibody); PMID 24607281 (intacttissue, wb, generic, antibody)
- SLC6A3 (solute carrier family 6 member 3): PMID 8551328 (intacttissue, em, antibody)
- CACNA1E (calcium voltage-gated channel subunit alpha1 E): PMID 23015445 (intacttissue, em, antibody)
- CHRM2 (cholinergic receptor muscarinic 2): PMID 8182478 (intacttissue, em, antibody)
- EPHB2 (EPH receptor B2): PMID 18410519 (intacttissue, em, wb, generic, antibody)
- GRIN2D (glutamate ionotropic receptor NMDA type subunit 2D): PMID 9174077 (intacttissue, confocal, antibody)
- EFNB2 (ephrin B2): PMID 19915143 (cultneuron, confocal, antibody)
- KCNQ5 (potassium voltage-gated channel subfamily Q member 5): PMID 17912742 (intacttissue, generic, antibody); PMID 21666672 (intacttissue, confocal, antibody)
- GRIN2B (glutamate ionotropic receptor NMDA type subunit 2B): PMID 19666514 (intacttissue, em, antibody)
- KCNJ3 (potassium inwardly rectifying channel subfamily J member 3): PMID 19558451 (intacttissue, em, antibody)
- KCNJ11 (potassium inwardly rectifying channel subfamily J member 11): PMID 17883401 (intacttissue, em, antibody)
- CHRM3 (cholinergic receptor muscarinic 3): PMID 8182478 (intacttissue, em, antibody)
- ATP1A3 (ATPase Na+/K+ transporting subunit alpha 3): PMID 17220883 (intacttissue, confocal, antibody); PMID 19082858 (intacttissue, confocal, antibody)
- OPRM1 (opioid receptor mu 1): PMID 11312309 (intacttissue, em, antibody)
- DRD2 (dopamine receptor D2): PMID 18340460 (intacttissue, em, antibody); PMID 27035941 (intacttissue, em, antibody)
- GRIA3 (glutamate ionotropic receptor AMPA type subunit 3): PMID 16903873 (intacttissue, wb, generic, antibody)
- OPRK1 (opioid receptor kappa 1): PMID 11746715 (intacttissue, em, antibody)
- HTR2A (5-hydroxytryptamine receptor 2A): PMID 12535944 (intacttissue, em, antibody)
- L1CAM (L1 cell adhesion molecule): PMID 16537644 (intacttissue, em, antibody)
- NRXN1 (neurexin 1): PMID 19036990 (intacttissue, em, knockout, antibody); PMID 27872870 (cultneuron, hires, overexpression)
- SCN11A (sodium voltage-gated channel alpha subunit 11): PMID 19162133 (cultneuron, confocal, antibody); PMID 19162133 (cultneuron, confocal, antibody)
- SCN2A (sodium voltage-gated channel alpha subunit 2): PMID 22528969 (intacttissue, em, antibody)
- KCNC4 (potassium voltage-gated channel subfamily C member 4): PMID 15207333 (intacttissue, em, confocal, wffluo, antibody); PMID 14614103 (intacttissue, confocal, antibody)
- VAPA (VAMP associated protein A): PMID 12160747 (intacttissue, em, antibody)
- OPRD1 (opioid receptor delta 1): PMID 7666182 (intacttissue, em, antibody)
- GABRA5 (gamma-aminobutyric acid type A receptor subunit alpha5): PMID 16998906 (intacttissue, em, antibody)
- PSENEN (presenilin enhancer, gamma-secretase subunit): PMID 20126630 (intacttissue, wb, generic, antibody)
- KCNA4 (potassium voltage-gated channel subfamily A member 4): PMID 14615029 (intacttissue, em, antibody)
- GRIK5 (glutamate ionotropic receptor kainate type subunit 5): PMID 16360275 (intacttissue, em, antibody); PMID 12954862 (intacttissue, em, antibody); PMID 16903873 (intacttissue, wb, generic, antibody)
- SLC1A7 (solute carrier family 1 member 7): PMID 23049999 (intacttissue, em, antibody)
- NGFR (nerve growth factor receptor): PMID 20433604 (intacttissue, confocal, antibody)
- ADCY8 (adenylate cyclase 8): PMID 17335981 (intacttissue, wb, generic, antibody)
- KCNC1 (potassium voltage-gated channel subfamily C member 1): PMID 20857303 (intacttissue, em, antibody); PMID 14614103 (intacttissue, confocal, antibody)
- GRIN2A (glutamate ionotropic receptor NMDA type subunit 2A): PMID 19666514 (intacttissue, em, antibody)
- SLC1A2 (solute carrier family 1 member 2): PMID 21258616 (intacttissue, em, antibody)
- PTPRD (protein tyrosine phosphatase receptor type D): PMID 29024665 (intacttissue, confocal, antibody); PMID 32347567 (intacttissue, em, overexpression)
- KCNH1 (potassium voltage-gated channel subfamily H member 1): PMID 25556795 (intacttissue, em, antibody)
- LPAR1 (lysophosphatidic acid receptor 1): PMID 25996636 (intacttissue, confocal, antibody)
- HTR1B (5-hydroxytryptamine receptor 1B): PMID 10234032 (intacttissue, em, antibody)
- ADORA1 (adenosine A1 receptor): PMID 16952160 (intacttissue, em, antibody)
- KCNJ6 (potassium inwardly rectifying channel subfamily J member 6): PMID 19558451 (intacttissue, em, antibody)
- WLS (Wnt ligand secretion mediator): PMID 19837038 (intacttissue, em, antibody)
- CNTNAP4 (contactin associated protein family member 4): PMID 24870235 (intacttissue, cultneuron, wffluo, wb, generic, overexpression, antibody)
- CHRNA6 (cholinergic receptor nicotinic alpha 6 subunit): PMID 24607281 (intacttissue, wb, generic, antibody); PMID 24607281 (intacttissue, wb, generic, antibody)
- SYT7 (synaptotagmin 7): PMID 11395007 (intacttissue, cultneuron, em, confocal, generic, wb, generic, antibody)
- GLRA3 (glycine receptor alpha 3): PMID 26851771 (intacttissue, patchclamp, knockout)
- CHRNB2 (cholinergic receptor nicotinic beta 2 subunit): PMID 24607281 (intacttissue, wb, generic, antibody); PMID 24607281 (intacttissue, wb, generic, antibody)
- FXYD6 (FXYD domain containing ion transport regulator 6): PMID 24413018 (intacttissue, cultneuron, em, generic, wb, msms, generic, antibody)
- KCNC2 (potassium voltage-gated channel subfamily C member 2): PMID 10531438 (intacttissue, em, antibody)
- CDH2 (cadherin 2): PMID 8909549 (intacttissue, em, ip, antibody)
- ERBB2 (erb-b2 receptor tyrosine kinase 2): PMID 24803543 (intacttissue, confocal, antibody)
- ADRA1A (adrenoceptor alpha 1A): PMID 22588352 (intacttissue, em, antibody)
- KCNC3 (potassium voltage-gated channel subfamily C member 3): PMID 20857303 (intacttissue, em, antibody)
- SLC6A9 (solute carrier family 6 member 9): PMID 15749988 (intacttissue, em, antibody)
- GRM7 (glutamate metabotropic receptor 7): PMID 8604049 (intacttissue, em, antibody)
- SLC22A2 (solute carrier family 22 member 2): PMID 23958595 (intacttissue, em, confocal, antibody)
- PSEN1 (presenilin 1): PMID 20126630 (intacttissue, wb, generic, antibody)
- HTR7 (5-hydroxytryptamine receptor 7): PMID 16082681 (intacttissue, em, antibody)
- PSEN2 (presenilin 2): PMID 20126630 (intacttissue, wb, generic, antibody)
- HTR1A (5-hydroxytryptamine receptor 1A): PMID 10381597 (cultneuron, nonneuron, patchclamp, antagonist)
- EPHA4 (EPH receptor A4): PMID 18410519 (intacttissue, em, wb, generic, antibody)
- ADAM23 (ADAM metallopeptidase domain 23): PMID 20133599 (intacttissue, generic, generic, ip, antibody)
- CACNA1B (calcium voltage-gated channel subunit alpha1 B): PMID 7993621 (cultneuron, hires, antagonist)
- KCNA1 (potassium voltage-gated channel subfamily A member 1): PMID 14614103 (intacttissue, confocal, antibody)
- PTPRS (protein tyrosine phosphatase receptor type S): PMID 21262467 (intacttissue, cultneuron, confocal, antibody); PMID 21262467 (intacttissue, cultneuron, confocal, antibody)
- SLC6A2 (solute carrier family 6 member 2): PMID 10753308 (intacttissue, cultneuron, em, confocal, antibody)
- GRIK1 (glutamate ionotropic receptor kainate type subunit 1): PMID 16360275 (intacttissue, em, antibody)
- GRIA1 (glutamate ionotropic receptor AMPA type subunit 1): PMID 16903873 (intacttissue, wb, generic, antibody)
- NCSTN (nicastrin): PMID 20126630 (intacttissue, wb, generic, antibody)
- SLC1A6 (solute carrier family 1 member 6): PMID 23049999 (intacttissue, em, antibody)
- GLRA1 (glycine receptor alpha 1): PMID 23175852 (intacttissue, em, antibody)
- ADORA2A (adenosine A2a receptor): PMID 16952160 (intacttissue, em, antibody)
- SLC6A4 (solute carrier family 6 member 4): PMID 10460242 (intacttissue, em, antibody)
- ANO2 (anoctamin 2): PMID 19474308 (intacttissue, confocal, antibody)
- SCN10A (sodium voltage-gated channel alpha subunit 10): PMID 19162133 (cultneuron, confocal, antibody); PMID 19162133 (cultneuron, confocal, antibody)
- SLC6A1 (solute carrier family 6 member 1): PMID 24368619 (intacttissue, em, antibody); PMID 25120439 (intacttissue, em, antibody)
- CNR1 (cannabinoid receptor 1): PMID 27828947 (intacttissue, em, knockout, antibody)
- CHRM1 (cholinergic receptor muscarinic 1): PMID 8182478 (intacttissue, em, antibody)
- STX1A (syntaxin 1A): PMID 8301329 (intacttissue, em, generic, antibody)
- PCDH17 (protocadherin 17): PMID 23684785 (intacttissue, em, hires, wb, antibody)
- DRD1 (dopamine receptor D1): PMID 18340460 (intacttissue, em, antibody); PMID 27035941 (intacttissue, em, antibody)
- PRRT2 (proline rich transmembrane protein 2): PMID 27052163 (intacttissue, cultneuron, confocal, wb, generic, overexpression, antibody)
- NCAM1 (neural cell adhesion molecule 1): PMID 2592994 (intacttissue, em, antibody)
- CDH9 (cadherin 9): PMID 21867881 (cultneuron, confocal, overexpression)
- GABBR1 (gamma-aminobutyric acid type B receptor subunit 1): PMID 17924569 (intacttissue, em, antibody); PMID 14657159 (intacttissue, em, generic, antibody); PMID 17924569 (intacttissue, em, antibody)
- P2RX3 (purinergic receptor P2X 3): PMID 26801076 (intacttissue, wb, generic, antibody)
- SLC6A7 (solute carrier family 6 member 7): PMID 9870934 (intacttissue, em, wffluo, antibody)
- CHRNA4 (cholinergic receptor nicotinic alpha 4 subunit): PMID 24607281 (intacttissue, wb, generic, antibody); PMID 24607281 (intacttissue, wb, generic, antibody); PMID 29114204 (intacttissue, confocal, knockout)
- CADM1 (cell adhesion molecule 1): PMID 26687224 (intacttissue, em, antibody)
- GABBR2 (gamma-aminobutyric acid type B receptor subunit 2): PMID 14657159 (intacttissue, em, generic, antibody)
- CNTNAP2 (contactin associated protein 2): PMID 26217189 (cultneuron, confocal, generic, antibody)
- CADM3 (cell adhesion molecule 3): PMID 15741237 (intacttissue, cultneuron, em, confocal, antibody)
- CHRM4 (cholinergic receptor muscarinic 4): PMID 8182478 (intacttissue, em, antibody)
- APH1A (aph-1A gamma-secretase subunit): PMID 20126630 (intacttissue, wb, generic, antibody)
- HTR3A (5-hydroxytryptamine receptor 3A): PMID 11876772 (intacttissue, em, antibody); PMID 12592509 (intacttissue, em, antibody)
- DRD5 (dopamine receptor D5): PMID 19750130 (intacttissue, em, antibody)
- KCNA3 (potassium voltage-gated channel subfamily A member 3): PMID 14614103 (intacttissue, confocal, antibody)
- GRM3 (glutamate metabotropic receptor 3): PMID 11591452 (intacttissue, em, antibody)
- KCNA2 (potassium voltage-gated channel subfamily A member 2): PMID 14614103 (intacttissue, confocal, antibody)
- SCN1A (sodium voltage-gated channel alpha subunit 1): PMID 18079688 (intacttissue, confocal, antibody)
- NPY1R (neuropeptide Y receptor Y1): PMID 11891789 (intacttissue, em, antibody)
- DRD4 (dopamine receptor D4): PMID 14519509 (intacttissue, em, antibody)
- SLC6A5 (solute carrier family 6 member 5): PMID 7751957 (intacttissue, em, antibody); PMID 19374720 (intacttissue, cultneuron, em, confocal, wb, generic, antibody)
- CACNA1C (calcium voltage-gated channel subunit alpha1 C): PMID 18067152 (intacttissue, em, antibody)
- ANO1 (anoctamin 1): PMID 23840801 (intacttissue, em, confocal, antibody)
- GRIN1 (glutamate ionotropic receptor NMDA type subunit 1): PMID 19666514 (intacttissue, em, antibody)
- SLC6A11 (solute carrier family 6 member 11): PMID 24368619 (intacttissue, em, antibody); PMID 25120439 (intacttissue, em, antibody)
- KCNJ9 (potassium inwardly rectifying channel subfamily J member 9): PMID 19558451 (intacttissue, em, antibody)
